Kinase: STK40 (serine/threonine kinase 40)
Species: Homo sapiens
Database: KEA3, mentha library
Content: binding partners from mentha

Interacting proteins (22):
- SLIRP (SRA stem-loop interacting RNA binding protein)
- DET1 (DET1 partner of COP1 E3 ubiquitin ligase)
- FOS (Fos proto-oncogene, AP-1 transcription factor subunit)
- APP (amyloid beta precursor protein)
- TRIB3 (tribbles pseudokinase 3)
- NEDD4L (NEDD4 like E3 ubiquitin protein ligase)
- JUN (Jun proto-oncogene, AP-1 transcription factor subunit)
- TRIB1 (tribbles pseudokinase 1)
- SNX11 (sorting nexin 11)
- COP1 (COP1 E3 ubiquitin ligase)
- ETV1 (ETS variant transcription factor 1)
- LRRK2 (leucine rich repeat kinase 2)
- FOSL2 (FOS like 2, AP-1 transcription factor subunit)
- ZFP36 (ZFP36 zinc finger CCCH-type)
- COPS6 (COP9 signalosome subunit 6)
- ATF6 (activating transcription factor 6)
- TRIB2 (tribbles pseudokinase 2)
- JUNB (JunB proto-oncogene, AP-1 transcription factor subunit)
- ETV5 (ETS variant transcription factor 5)
- NFIL3 (nuclear factor, interleukin 3 regulated)
- POLA2 (DNA polymerase alpha 2, accessory subunit)
- ZNF397 (zinc finger protein 397)
